Relations of Homo sapiens ATG16L2 in curated interaction databases, through Pathway Commons

ATG16L2 interacts with ATG16L1 (BioGRID) [PMID 22082872, 30196744]; ATG5 (IntAct/BioGRID) [PMID 20562859, 22082872, 31636955, 33961781]; CHUK (BioGRID) [PMID 23563314]; FBXW7 (BioGRID) [PMID 25720964]; GABARAP (IntAct) [PMID 20562859]; HSF1 (BioGRID) [PMID 36339263]; IKBIP (IntAct/BioGRID) [PMID 30021884]; ITK (BioGRID) [PMID 36736316]; MAP1LC3B (IntAct) [PMID 20562859]; RAB33A (BioGRID) [PMID 22082872]; RAB33B (BioGRID) [PMID 22082872]; TK1 (IntAct/BioGRID) [PMID 21900206]; XPO1 (BioGRID) [PMID 26673895].
ATG16L2 is in a complex with ATG12 (IntAct) [PMID 12665549, 14681455, 24553140]; ATG5 (IntAct) [PMID 12665549, 14681455, 24553140].